Organism: Mus musculus
Source: MSigDB 2026.2.Mm, GO cellular component

Members (7):
- Agk (acylglycerol kinase)
- Gm45799
- Timm10 (translocase of inner mitochondrial membrane 10)
- Timm22 (translocase of inner mitochondrial membrane 22)
- Timm29 (translocase of inner mitochondrial membrane 29)
- Timm9 (translocase of inner mitochondrial membrane 9)
- Trmt10b (tRNA methyltransferase 10B)

Gene set: GOCC_TIM22_MITOCHONDRIAL_IMPORT_INNER_MEMBRANE_INSERTION_COMPLEX
TIM22 mitochondrial import inner membrane insertion complex
Exact source: GO:0042721
